# GOBP_EMBRYONIC_CAMERA_TYPE_EYE_FORMATION

Organism: Homo sapiens
Source: MSigDB 2026.2.Hs, GO biological process

embryonic camera-type eye formation

Members (9):
- PAX2 (paired box 2)
- PHACTR4 (phosphatase and actin regulator 4)
- PROX1 (prospero homeobox 1)
- SOX11 (SRY-box transcription factor 11)
- STRA6 (signaling receptor and transporter of retinol STRA6)
- TFAP2A (transcription factor AP-2 alpha)
- TWIST1 (twist family bHLH transcription factor 1)
- WNT16 (Wnt family member 16)
- WNT5A (Wnt family member 5A)

Exact source: GO:0060900
